Organism: Homo sapiens
Source: Harmonizome dataset DepMap CRISPR Gene Dependency
Set type: cell line
Association: gene-cell line associations by sensitivity of cell line to gene knockdown
Measurement: relative cell proliferation

Genes (359):
C11orf87, GAS6, SLC24A4, RCAN2, SRL, TNXB, TSHR, PPARG, SCN2A, OAF, GABBR1, RXRA, CCDC159, PTGR1, PCBP4, BEGAIN, ARHGAP32, KIAA1614, BNC1, CA11, ARHGAP23, NRM, UBE3C, KCTD21, KCNJ2,
LRRC15, ATP7A, MFRP, OR8B4, CNTN4, GAREM1, SLC25A27, MOB2, TSNAXIP1, DKKL1, HOXA5, SNX10, ZNF606, MAF, RTL1, NUTM2G, TPH2, GAMT, OXGR1, GOLIM4, PRMT2IP, PKIB, CPNE5, CCN3, PPP4R4,
CCDC88C, CPNE2, TSPAN1, GPR83, NECTIN1, TEF, MAP3K7, LRRFIP2, ASTN2, CSPG4, ZBTB34, AP3B2, NELL2, KRT23, C11orf52, TBC1D13, PHC1, PDXDC1, EEF1E1, SERPINB8, HAO1, CRISPLD2, SYCP3, USP44, NDUFS6,
CDC42BPA, TM6SF1, ZSCAN16, SPACA7, NCKAP5, RYR1, C16orf46, EPS8L3, ADRA1B, HIF1A, HSPBAP1, RALGAPB, UPF3A, SERPINA3, ATP6V1G2, ZGPAT, FAM234A, CDC42BPB, PGRMC1, AIF1, DPP7, TEKT3, PPARGC1B, NDUFA3, GLB1L3,
CDRT15, CLYBL, ASPSCR1, DHX40, TERB2, CCDC184, DUSP22, SULT2B1, KLF7, GLRA1, GLIPR1L1, STAT2, ACTL7B, APOC3, CYP21A2, SLC37A2, SLC6A6, DNAH5, MYL2, TCEANC, LRRC38, SEPTIN11, PLA2G7, SERPINA9, ZNF536,
MYL6, IL17RC, CACNA1D, KCNG2, E2F1, MTNR1A, TPTE2, TBX5, GALNT4, ANKRD10, REEP2, ZFP57, DRAM2, TMC7, PLCXD2, SLC22A23, NCOR1, GPR171, METTL15, THEM6, C17orf107, KCTD16, CNTROB, SLAIN1, HYKK,
CDON, SCGB3A2, FBLN5, GPR37, GNG13, SPMIP4, E2F4, ALDH2, COX15, ABCA8, TENM4, ATP1A4, CCL13, DYNLRB2, OR14A16, SPAG17, MYO9B, ARGFX, C1orf198, DYNC1LI2, PGLYRP4, SLC27A3, BTG2, CIMIP6, SLPI,
PCDHGB3, CCDC50, CNTNAP3, TMEM117, CCDC74B, TBC1D1, C2orf42, EPHB1, MAP7, COLGALT2, CEP43, HS3ST1, RIN3, PCCB, NRTN, OR6C2, TPM1, DNAH2, DPEP2, ARID3B, WDR88, DLGAP5, RBP4, GCNT2, PPME1,
SMAD3, SAMD13, PLCD1, HMGN3, CDSN, RGL1, OTX1, PFDN4, FILIP1, FBXO43, HROB, AMIGO1, FOXD2, DNHD1, ZNF695, PRSS58, SNAP29, PEBP1, HASPIN, SMAGP, LMF1, RBM26, HPCAL1, H1-6, TRIM42,
HAO2, NAT8, CHRDL1, TGFB3, FADD, TIGAR, C8orf33, HEPACAM, GPRIN1, DMRTC2, ZNF791, APOL5, SLC7A14, PPP1R27, MCCC2, CCNE1, SYNGR1, C18orf54, NTMT1, PRSS50, ZBTB25, OLFML3, ASS1, SFRP2, MAN2B1,
ZNF333, TTC3, ARHGEF28, GNAT1, FBXO42, TYRP1, VCF2, DENND2C, MSX2, EGFR, AGO1, SPAM1, PLEK2, KLF4, NT5E, WFDC2, MS4A8, TGFBR3, DSCAML1, BECN1, ZNF831, REEP1, LEMD3, DENND4B, PCDHGC5,
CYP2C8, ZNF276, MRPS18C, VPS36, OTULIN, FLII, SH3PXD2A, RMND1, DBT, HOXA1, LMOD3, KLHL2, KCTD1, COX8A, CXCL16, CNIH4, PLA2G4C, LRMDA, LRRC28, HRH2, RARG, VPS8, TGFBR2, KIF27, SECTM1,
MROH7, CLEC2D, TRIP13, NBEAL1, NR1H4, IGFN1, WNT5A, ACACB, MKRN2, ZNF311, KRT19, ZNF532, GPRIN2, MLEC, TPSAB1, MTRF1L, MYO16, TTC7A, CLPTM1, KCNC4, SAYSD1, MIOX, ARHGAP9, CHMP1A, ACTR1B,
MACC1, RND2, APOA4, CLEC18B, CHRNE, E2F3, RGR, PSMD10, HYDIN, NPY2R, FAM209A, ANK3, ZNF33B, OR2G6, SSX1, NAV1, NSMF, SPINT2, ACOXL, RAG1, ZNF513, GNAS, LYRM2, AIFM3, ETFDH,
SYT1, CDV3, SFTPA2, MSH5, RNF146, ADAMTS1, TOR1B, SESN2, MAP4K4

Gene list: KMBC2
cell line derived from urinary_tract (Cancer Cell Line Encyclopedia)
Link: https://depmap.org/portal/cell_line/ACH-000862
